Organism: Homo sapiens
Source: Harmonizome dataset GeneRIF Biological Term Annotations
Set type: biological term
Association: gene-biological term associations from literature-supported statements describing functions of genes
Measurement: association by literature curation

Genes (281):
ERCC6, XRCC3, CFTR, NEFH, SCARB1, APP, AGT, PTCH1, TG, DSG1, IL10, SIRT1, ITGAX, SUMO4, SLC13A3, G3BP1, TRD, ADRA2A, HLA-B, GNRHR, AR, CHRNA7, MAOA, HP, MGMT,
IGF1, LCT, IGF2, THAP1, EIF3G, TLR4, IL1B, TP53RK, PIK3CA, SERPINE1, CXCR6, AS3MT, XRCC4, EDN1, DRD2, SNCA, MTR, LDLR, HTR2A, PLA2G7, IRF1, SOD1, BDNF, GHRL, PPARGC1A,
ITPKC, FGA, ACADS, ESR2, MMP1, HTR1B, ADIPOQ, STS, GCK, ERCC2, HTRA1, IL4, DDX3X, MBL2, HHEX, BRCA1, APOL1, NEFM, PRKCA, RBP4, F13A1, NAT1, SCN2A, EIF4E, IL15,
CYP1A1, DRD4, HSF4, LTA, CHGB, CD40LG, ATM, MMP10, MMP2, CHI3L1, WDR1, FGG, EIF2A, NOTCH3, TXN, TGFB1, SPP1, APOC3, FLT1, PABPC1, TNFRSF10A, BRCA2, GRN, CXCR2, NAT2,
NPSR1, CYGB, STYXL1, CDC42, MUC2, TTN, AGER, FKBP1A, ITGAM, PYY, MTHFR, ARMS2, UBE2V1, OTC, ATF5, RUBCN, CYB561, MT-ND4, UCP2, EPAS1, NFKB1, HTT, SOD2, IFNG, HSF1,
SULT1A1, ITGB7, SLC6A4, BIRC5, NOS3, UROD, OGG1, XPA, SQSTM1, CCL1, MAPT, CXCL8, ABCC6, IGFBP1, MYH9, CYP2S1, ATP1A3, TCF7L2, CYBB, SELENOP, IL6, ITGB2, SHANK3, CYP1A2, S100B,
IL6ST, PIM1, CHGA, ARNT, FCER1A, VEGFA, FLG, BCL2, MUC5B, RUNX2, GSTM1, CYP4A11, CETP, BEST1, ADH1B, RPTOR, STAT3, CYP1B1, CD247, AHR, CRIM1, LEP, RNH1, TXLNG, ADAM33,
WRN, PON1, CALD1, CAT, ADRB2, APOE, COMT, SPINK1, CHRNA5, LEPR, HIF1A, COL7A1, SLC2A9, NR3C1, ACSS2, CRP, EGR3, CCR8, AIP, FTO, CHIT1, VSX1, ARL6IP5, OPRM1, GSTT1,
LIMS1, FYN, MICB, PANK2, ERBB4, IL33R, MAP3K5, ZNF385B, TIA1, DIAPH1, ESR1, RTL1, TLR2, CDH1, PINK1, MMP3, CFH, ERCC1, ATOH1, TIAL1, AHRR, MAF, CYP2D6, DNAAF4, KRAS,
TCN2, HPR, BDKRB1, TIMP1, ZNF469, HTR1A, VCL, COL4A1, FGB, CXCL16, CLOCK, ALDH2, ACTN3, TARDBP, HLA-DRB1, MCL1, DISC1, XRCC1, NPM1, MIF, BMPR2, NEFL, ESRRA, TERT, FSHR,
TP53, PRKN, NFE2L2, RAC1, GNB3, MCHR1, TLR3, AGXT, PTPN1, GSTP1, SLC6A3, CHIA, CYP2A13, ACE, SLC30A8, WNK1, BDKRB2, SLC26A4, IL13, RAPGEF3, SDHA, FLG2, GNG11, NPY, HBA1,
CDKN2A, ADD1, SPAST, POLG, MTOR, HFE

Gene set: environmental
